TG(18:1(9Z)/18:3(9Z,12Z,15Z)/18:2(9Z,12Z))
Homo sapiens, Harmonizome dataset HMDB Metabolites of Enzymes

Link: http://www.hmdb.ca/metabolites/HMDB50166
Set type: metabolite
Association: protein-metabolite associations by manual literature curation
Measurement: association by literature curation

Genes (34):
APOA1, APOA4, APOA5, APOB, APOC3, APOE, CD36, CEL, CES1, CETP, CPT1A, CPT1B, CPT2, DGAT1, DGAT2, LIPA, LIPC, LIPE, LIPF, LIPG, LPL, MGLL, MOGAT1, MOGAT2, MOGAT3,
MTTP, P4HB, PLB1, PNLIP, PNLIPRP1, PNLIPRP2, PNPLA3, PNPLA4, SLC27A1
